Organism: Homo sapiens
Source: Probes & Drugs

Targets (24):
- ADRA1A (adrenoceptor alpha 1A): biochemical pActivity 8.31
- ADRA1B (adrenoceptor alpha 1B): biochemical pActivity 6.5
- ALDH1A1 (aldehyde dehydrogenase 1 family member A1): biochemical pActivity 5.0
- CHRNA4 (cholinergic receptor nicotinic alpha 4 subunit): cellular pActivity 5.26
- CHRNA7 (cholinergic receptor nicotinic alpha 7 subunit): cellular pActivity 4.13
- CHRNB2 (cholinergic receptor nicotinic beta 2 subunit): cellular pActivity 5.26
- CSNK2A1 (casein kinase 2 alpha 1): biochemical pActivity 6.16
- CSNK2A2 (casein kinase 2 alpha 2): biochemical pActivity 6.16
- CSNK2A3 (casein kinase 2 alpha 3): biochemical pActivity 6.16
- CSNK2B (casein kinase 2 beta): biochemical pActivity 6.16
- CYP1A2 (cytochrome P450 family 1 subfamily A member 2): biochemical pActivity 5.6
- CYP2C9 (cytochrome P450 family 2 subfamily C member 9): biochemical pActivity 4.5
- CYP2D6 (cytochrome P450 family 2 subfamily D member 6 (gene/pseudogene)): biochemical pActivity 5.2
- CYP3A4 (cytochrome P450 family 3 subfamily A member 4): biochemical pActivity 4.8
- DRD1 (dopamine receptor D1): biochemical pActivity 6.4
- DRD2 (dopamine receptor D2): biochemical pActivity 6.28
- DYRK1A (dual specificity tyrosine phosphorylation regulated kinase 1A): biochemical pActivity 5.32
- HIF1A (hypoxia inducible factor 1 subunit alpha): biochemical pActivity 5.7
- HPGD (15-hydroxyprostaglandin dehydrogenase): biochemical pActivity 4.85
- HSD17B10 (hydroxysteroid 17-beta dehydrogenase 10): biochemical pActivity 4.7
- KDM4E (lysine demethylase 4E): biochemical pActivity 5.05
- LEF: biochemical pActivity 4.6
- LMNA (lamin A/C): biochemical pActivity 6.5
- SOST (sclerostin): cellular pActivity 5.3

Compound: BOLDINE
